Disease: Kanzaki disease
Species: Homo sapiens
Database: Rat Genome Database disease ontology annotations
Description: A Schindler disease characterized by adult-onset of angiokeratoma corporis diffusum and mild intellectual impairment that has material basis in homozygous mutation in the gene encoding alpha-N-galactosaminidase (NAGA) on chromosome 22q13.
Identifier: DOID:0112319
Synonyms: alpha-N-acetylgalactosaminidase deficiency adult onset; Alpha-N-acetylgalactosaminidase deficiency type 2; alpha-N-Acetylgalactosaminidase Deficiency, Type II; NAGA deficiency type 2; NAGA Deficiency, Type II; Schindler disease, type 2
Parent terms: is a Schindler disease
Evidence codes: IAGP association of genotype and phenotype

Genes annotated directly (1):
- NAGA (alpha-N-acetylgalactosaminidase): IAGP from ClinVar; IAGP from OMIM; IAGP from ClinVar PMID:11251574; 4 more
